hyperuricemia
Homo sapiens, Rat Genome Database disease ontology annotations

An acquired metabolic disease that has material basis in an abnormally high level of uric acid in the blood.

Identifier: DOID:1920
Synonyms: blood urate raized; uricacidemia
Parent terms: is a acquired metabolic disease; is a Pathologic Processes
Child terms with annotated genes: autosomal dominant tubulointerstitial kidney disease (11); HRPT-related hyperuricemia (2); HUPRA Syndrome (2)
Evidence codes: EXP inferred from experiment; IAGP association of genotype and phenotype; IEP expression pattern; IMP mutant phenotype; ISO sequence orthology; ISS sequence or structural similarity

Genes annotated directly (27):
- ABCG2 (ATP binding cassette subfamily G member 2 (JR blood group)): EXP from CTD PMID:21821808; ISS from MouseDO
- ALDH16A1 (aldehyde dehydrogenase 16 family member A1): EXP from CTD PMID:23348497
- APLN (apelin): EXP from CTD PMID:30710622
- APOE (apolipoprotein E): susceptibility, IAGP PMID:15713714
- CLCN5 (Cl-/H+ antiporter 5): IAGP from ClinVar
- CUBN (cubilin): IAGP from ClinVar
- GNAS (GNAS complex locus): IAGP from ClinVar PMID:21525160
- HAVCR1 (hepatitis A virus cellular receptor 1): IEP PMID:23673972
- HMBS (hydroxymethylbilane synthase): IAGP from ClinVar PMID:25741868
- HPRT1 (hypoxanthine phosphoribosyltransferase 1): EXP from CTD PMID:23348497
- INS (insulin): IEP PMID:19033255
- JAK2 (Janus kinase 2): treatment, ISO PMID:23442673
- LCN2 (lipocalin 2): IEP PMID:23673972
- PHKG2 (phosphorylase kinase catalytic subunit gamma 2): IAGP from ClinVar PMID:25741868
- POC1A (POC1 centriolar protein A): IAGP from ClinVar PMID:25741868
- REN (renin): IAGP from ClinVar
- SLC22A1 (solute carrier family 22 member 1): treatment, ISO PMID:21154198; ISO PMID:21909718
- SLC22A2 (solute carrier family 22 member 2): ISO PMID:15748710 | treatment, ISO PMID:21154198; ISO PMID:21909718
- SLC2A9 (solute carrier family 2 member 9): EXP from CTD PMID:18989453; ISS from MouseDO
- SLC5A8 (solute carrier family 5 member 8): EXP from CTD PMID:20589576
- STAT3 (signal transducer and activator of transcription 3): treatment, ISO PMID:23442673
- TGFB1 (transforming growth factor beta 1): EXP from CTD PMID:36850003
- TLK2 (tousled like kinase 2): IAGP from ClinVar PMID:25741868
- UMOD (uromodulin): IAGP from ClinVar; IAGP from ClinVar PMID:12414825; IAGP from ClinVar PMID:25741868
- UOX (urate oxidase (pseudogene)): ISS from MouseDO
- URAHP (urate (hydroxyiso-) hydrolase, pseudogene): ISS from MouseDO
- XDH (xanthine dehydrogenase): EXP from CTD PMID:29071757 | treatment, IMP PMID:22436129; ISO PMID:22690247; ISO PMID:22856880; 1 more

Further genes annotated to more specific terms (11):
ABCG5 APOA4 GATA4 HNF1B LOC130064387 MUC1 PARK7 PAX2 PRKAG2 SARS2 SEC61A1
